Organism: Homo sapiens
Source: miEAA, GO Annotations indirect mature

microRNAs (108):
- hsa-miR-1-3p
- hsa-miR-1207-3p
- hsa-miR-122-5p
- hsa-miR-1238-3p
- hsa-miR-1257
- hsa-miR-125b-5p
- hsa-miR-1277-5p
- hsa-miR-1285-3p
- hsa-miR-130b-5p
- hsa-miR-148b-3p
- hsa-miR-154-3p
- hsa-miR-1827
- hsa-miR-186-5p
- hsa-miR-190a-3p
- hsa-miR-196a-3p
- hsa-miR-19b-1-5p
- hsa-miR-223-5p
- hsa-miR-2276-5p
- hsa-miR-25-3p
- hsa-miR-297
- hsa-miR-3065-5p
- hsa-miR-3117-5p
- hsa-miR-3124-3p
- hsa-miR-3183
- hsa-miR-3187-5p
- hsa-miR-3192-5p
- hsa-miR-32-5p
- hsa-miR-320a-3p
- hsa-miR-335-5p
- hsa-miR-3529-3p
- hsa-miR-363-3p
- hsa-miR-367-3p
- hsa-miR-3924
- hsa-miR-425-5p
- hsa-miR-4252
- hsa-miR-4287
- hsa-miR-4325
- hsa-miR-4327
- hsa-miR-4469
- hsa-miR-4486
- hsa-miR-4501
- hsa-miR-4517
- hsa-miR-4537
- hsa-miR-455-3p
- hsa-miR-4649-5p
- hsa-miR-4668-5p
- hsa-miR-4685-3p
- hsa-miR-4723-3p
- hsa-miR-4738-3p
- hsa-miR-4753-3p
- hsa-miR-4793-3p
- hsa-miR-487a-3p
- hsa-miR-490-3p
- hsa-miR-493-5p
- hsa-miR-495-3p
- hsa-miR-5011-5p
- hsa-miR-503-3p
- hsa-miR-508-5p
- hsa-miR-511-3p
- hsa-miR-511-5p
- hsa-miR-5189-5p
- hsa-miR-5579-5p
- hsa-miR-5580-3p
- hsa-miR-5583-3p
- hsa-miR-5586-3p
- hsa-miR-5589-5p
- hsa-miR-567
- hsa-miR-5688
- hsa-miR-5691
- hsa-miR-5694
- hsa-miR-612
- hsa-miR-642a-5p
- hsa-miR-6499-3p
- hsa-miR-6512-3p
- hsa-miR-6512-5p
- hsa-miR-6516-5p
- hsa-miR-661
- hsa-miR-670-3p
- hsa-miR-6720-5p
- hsa-miR-6729-5p
- hsa-miR-6741-3p
- hsa-miR-6769b-3p
- hsa-miR-6780a-3p
- hsa-miR-6805-3p
- hsa-miR-6808-5p
- hsa-miR-6845-3p
- hsa-miR-6849-3p
- hsa-miR-6860
- hsa-miR-6861-5p
- hsa-miR-6867-3p
- hsa-miR-6867-5p
- hsa-miR-6881-3p
- hsa-miR-6885-3p
- hsa-miR-6892-3p
- hsa-miR-6893-5p
- hsa-miR-7-1-3p
- hsa-miR-7-2-3p
- hsa-miR-7110-3p
- hsa-miR-7111-3p
- hsa-miR-7113-3p
- hsa-miR-766-3p
- hsa-miR-7703
- hsa-miR-7851-3p
- hsa-miR-9-5p
- hsa-miR-92a-3p
- hsa-miR-92b-3p
- hsa-miR-939-3p
- hsa-miR-940

microRNA set: pyramidal neuron development (GO:0021860)
